Organism: Homo sapiens
Source: Harmonizome dataset COMPARTMENTS Text-mining Protein Localization Evidence Scores
Set type: cellular component
Association: protein-cellular component associations from automated text-mining of biomedical literature
Measurement: association by text-mining

Genes (1651):
DNAH8, TP53, INS, CASP3, AKT1, ESR1, FOS, BAX, DECR1, SOD2, ALB, CD4, JUN, TNF, CAT, MTOR, CALM2, CALM1, CALM3, PPARG, SRC, AR, PGR, ACP3, NFKBIA,
CCND1, POMC, HSPA4, MGAM, H3-3B, H3-3A, CDH1, NR3C1, H3-7, PARP1, PCNA, CD34, IL1B, ALPP, ALPL, ALPG, TGFB1, GSTA1, GSTA2, GSTA4, GSTA3, ERBB2, EGFR, STAT3, PPARA,
PTGS2, FN1, MPO, BCL2L1, IL6, CASP9, CASP8, CSN1S1, ANXA5, TH, HRAS, GFAP, GUSB, TF, GPX1, IGF1, GOT2, TPM1, CTSD, ENO2, GLB1, CREB1, SYP, GPX4, FTH1,
FTL, HSP90AA1, GPX5, NPY, MAPT, NGF, SST, LEP, DNTT, ATM, PRTN3, GCG, HLA-B, HDAC9, TXN, CDKN1A, RAC1, CDKN2A, RAC3, MAP2, CTSB, CDC42, ICAM1, LYZ, TAC1,
GAPDH, PRKN, MAPK8, RNASEH2A, TLR4, GNRH1, HMOX1, STAT1, H2AC18, H2AC19, H2AC20, HBA2, MDM2, BIRC5, GOT1, CD79A, CRH, HBA1, PTEN, REL, PTH, TFRC, CARD17P, NPS, MB,
CD68, CALCA, JAK2, CDK2, ACTG1, CTSS, IL2, PRL, BRCA1, NOTCH1, KRAS, HIF1A, PLA2G1B, VCL, MDH1, RYR1, AHR, H2AX, MDH2, RELA, FGF2, NES, PLN, HNF4A, MMP9,
RHO, EIF2AK3, BDNF, SMAD2, ACTB, NOS3, VDR, PRKDC, VEGFA, CDK1, TUBA1A, CALR, AIFM1, INSR, CHAT, ESR2, DNM2, G6PD, H4C13, ANK1, H4C16, H4C3, H4C2, H4C1, H4C6,
H4C5, H4C4, H4C12, H4C11, H4C9, H4C8, H4C15, H4C14, CS, HMGB1, BCL2, MAP4, CCL2, IFNA1, TNFSF10, ACHE, CHGA, PTPN11, CD44, TOP1, TNNT2, MYLK, MBP, BECN1, TSC2,
NCAM1, GSR, TSPO, EIF4E, HSPD1, HK1, SIRT1, EIF2S1, PKM, XPO1, DDIT3, CDK4, CCNB1, KNG1, SMAD4, MYOD1, CCK, RPS6KB1, CTRL, ATP4A, NFAT5, CSF2, ATP12A, CXCL8, CYP1A1,
PTPA, RAD51, ACE, XIAP, FASLG, KRT7, XBP1, GJA1, ADCY2, GLUL, NPPA, TTN, TRH, CYP2B6, EZR, HNRNPC, F8, CALB1, AFP, DMD, MYC, IDH2, KLK3, SMAD3, MYH6,
TG, TERT, EIF4EBP1, MMP2, CANX, LAMP1, PYGM, PKLR, ZHX2, GSN, PYGL, PYGB, TAT, NR1H4, HDAC1, DES, TYR, CDH2, RB1, REN, HNRNPDL, MAPK3, VCAM1, NFE2L2, GSK3B,
VWF, ABCB1, CFTR, ATP11A, FOXO1, MYOG, LTF, CALB2, CALD1, PVALB, EGR1, PLEK, DIABLO, RIGI, TJP1, BCL2L11, IRS1, CA2, MYD88, TLR2, NR1I2, FGF1, FASN, VIM, NRAS,
ELANE, IRF3, PXN, TNFRSF1A, LGALS4, HSPA8, ERN1, RBFOX3, NT5E, DNMT3B, CTSL, CTNNB1, MAPK14, CDKN1B, CHEK1, ACO2, EEF1A1, RARS1, GBA1, CRP, ATF4, RPS6, APAF1, XRCC6, SMUG1,
HPGDS, KRT8, LCK, MSN, ODC1, LMNA, APOE, HTT, SMARCA4, FOXM1, NLRP3, SREBF1, P4HB, NTS, GRB2, ITGAM, ATF6, NSF, CAST, CAV1, EEF2, AVP, NR1I3, HNF1A, CD40,
PTPN12, DICER1, DHFR, PPIG, CREBBP, B3GAT1, GAD2, UCP1, HSP90B1, UCP2, EDN1, GAL, TLR9, EIF4G1, KEAP1, PLK1, PTPN3, ELAVL1, KAT5, PTPRD, GAST, DNMT1, CASQ2, NPR1, AURKB,
SYK, CCR5, ATP2A2, CD19, HBE1, PRF1, SRY, ATG5, TNNI3, PFKM, LDLR, EPO, IL1A, CASQ1, LAP3, NANOG, TNFRSF11B, RDX, SP1, GRP, ERVW-1, NOS2, GHRL, MKI67, EPB41,
CYP2E1, HBB, NPM1, TLR3, KRT20, APP, BRCA2, PRNP, WT1, GUCY2C, RYR2, MRE11, NUCLEOLIN, RAC2, NQO1, IKBKB, TFAM, DBH, F2, PDYN, KRT5, DDX19B, HLA-A, HSF1, PFN1,
SRF, THY1, GSTM2, M6PR, NR5A1, UBE2H, BCR, HLA-C, FBP1, MYB, VIP, TRAF6, PDGFB, CD38, NFATC1, SMARCA2, CTCF, OGT, CD86, LEPR, NF1, MLH1, LIG4, SKP1, HBG2,
KRT18, IL3, OGDH, FYN, IGF2, G6PC1, KRT14, AGO2, MSH2, PFN2, NEFH, DCTN1, IGHV3-30, SHH, MUC1, MACROH2A1, BCS1L, HPR, IVL, GCK, MYO5A, MSH6, ITGA2, NGFR, SYN1,
CBS, CBL, VCP, PPARD, H2AB2, STIM1, CASR, SLC2A1, NDUFAB1, H2AB1, RNASE1, RPTOR, CYP3A4, H2AZ2, EZH2, HSD3B1, AKR1B1, H2AC8, H2AC4, SOX2, CYB5A, CRYAB, SCARB1, STAR, MACROH2A2,
PFN4, CD5, AGRP, SKP2, LAMP2, H2AC11, GHRH, H2AC12, GATA4, SELE, H2AJ, H2AC17, H2AC14, H2AC7, RET, IL4, CA4, CRYZ, GAA, MET, GZMB, RAD50, H2BC1, FURIN, NFIX,
BIRC3, PLAU, AXIN1, UCP3, H2BC5, H2BC7, H2BC4, IRF1, H2BC26, H2BC18, H2BC9, LGALS3, HCRT, RUNX2, CD36, IL10, GGT1, NFIC, PORCN, PLG, EEA1, DNASE1, SQSTM1, HP, RXRA,
KAT2B, ARPP21, MATK, ALK, RELB, MBTPS1, RARA, FUT4, MECP2, NKX2-1, MLANA, PGK1, SPTB, SPP1, ANXA2, CDC20, FADD, CDK5, PLA2G4A, IGF1R, PRDX5, BGLAP, UGT1A1, TLR7, SMAD7,
YY1, SCARB2, OCLN, BCHE, NR3C2, CXCL12, ATG7, SELP, PC, PTHLH, HNRNPA1, B2M, NME2, HSPA5, IGF2R, CTTN, EPOR, NEFM, FMN1, ADA, LYN, BIRC2, FSCN1, PENK, PLIN1,
RICTOR, FBLL1, JAK1, STAT6, PSEN1, POLI, MCM7, PML, PCK2, PCK1, DCX, NFKBIB, RAB1B, TARDBP, YBX1, PABPC1, OPRM1, CYP1A2, PLIN2, CXCL10, PROM1, MAOB, RAD52, GDNF, ITPR1,
ARF3, XRCC4, SCN2A, GLI1, SUCLG2, NPC1, FLNA, SAR1A, CDX2, NCOA1, HDAC6, TBP, CD63, HDAC2, IL2RA, EEF1A1P6, SOCS3, MAOA, SLC8A1, ATR, GSTP1, F3, APOB, CUL1, DNAJB1,
CNR1, TYMS, CDK9, RAP2B, CHRNA4, FOXP3, ARF1, FKBP1A, KRT19, BMP2, FUS, IFNB1, SDF4, IDH1, FLG, HMGCR, POR, APOBEC3G, FOXP2, WAS, S100B, PTMS, CD7, WNT3A, CD40LG,
TRAF3, NFIA, PKD1, MUC5B, HDAC3, PLCG1, CTSC, BAG1, GRIN2B, VASP, MAP1B, ETS1, CASP7, HBD, FDX1, CAMK2G, PPY, PPP1R12A, SRSF1, ANXA1, KITLG, GRIA1, GLS2, ITGA2B, STK11,
CDC25C, CLEC10A, CTSK, CTSG, UBE2S, ORAI1, RAG1, ILK, LEF1, RHEB, PTPRC, DLL1, MNX1, CARTPT, BFSP2, CDH5, CREM, NR0B2, CA9, NOD2, ITPR3, SERPINB1, FGFR1, BUB1B, PTCH1,
ARF6, CP, FLT1, TTR, CASP2, EDA, GLS, SRSF2, LGALS1, THRA, KLF4, BTK, CD33, BCL6, SEPTIN5, FBXO32, HEXA, MARS1, SMPD1, CD80, UGT1A9, SIRT3, NFIB, TPI1, ARSA,
MCM2, EWSR1, ABCA1, C5AR1, FXN, STAT2, ITGB3, CDSN, JUND, NCOR1, ACR, UGT1A8, MAP1LC3B, SYT1, CA3, CCL3, DNM1L, UGT1A5, FANCD2, UGT1A4, MIB1, UGT1A10, APC, PAK1, GLA,
TAP1, ATIC, GPI, GHR, STX1A, LPL, UGT1A7, ENDOG, SREBF2, SLC18A2, PAX2, PTPN1, SLK, DAXX, SERPINE1, ADCYAP1, RBPJ, S100A9, SIRT2, ADRB2, DPP4, PI3, TRPV1, KLF10, CLEC2B,
AOX1, CLEC3A, CAPN2, OTC, MMP1, POLG, ATF3, PPIF, DSP, GOLPH3, FKBP4, SHMT1, MYEF2, AIF1, ERBB3, PIWIL1, PTGS1, CCN2, CSNK2A1, MARCKS, LDHA, VAV1, BANF1, NF2, NR0B1,
PNMT, F2R, ARRB1, STAT5A, TYRO3, LOX, LIPE, JUP, MFN2, MECOM, RAB3A, BMP4, PTGES, PPIA, STAT5B, VHL, PLAT, HTR1A, TNFRSF1B, BCL10, ALOX5, SCD, UBE2K, CRAT, CPEB1,
CDK6, PSMC6, TNFSF13B, MITF, PPARGC1A, PTBP1, CD22, CYP7A1, AGXT, GSS, TNS1, TIMP1, FGFR2, NTF3, MARCHF7, GCLC, MMUT, SOX9, CDC6, HNRNPA2B1, MYH9, YME1L1, TIA1, MEFV, SULT2A1,
PSMD4, SNRNP70, SULT1A1, HNRNPK, FOSB, WRN, HSD17B6, KIF11, IRS2, ARSH, UCN, THPO, CSN2, IRF7, BMI1, ABCG2, KDR, SERPINA6, KCNMA1, DAG1, CA1, CTNND1, HPRT1, EMD, MAPK9,
TGFBR2, AGER, FES, RALA, GRM5, NUMA1, SHBG, NPHS1, GSTM1, DNMT3A, CCND3, SEBOX, CNTF, MX1, ULK1, CTSA, CORT, UGT1A3, TSC1, CSF1R, GATA3, PAX6, TAGLN, PRC1, ACLY,
DNAH9, PRLR, SLC35A2, GADD45A, PHB1, MYL12A, RAB27A, SERPINA4, RAG2, MAPK1, GAP43, NEB, RACK1, CENPB, HK2, MYF5, RIPK1, PIK3C2A, TSG101, BACE1, FOSL1, TOP3A, ALDH2, ARHGDIA, ZEB1,
AICDA, NFE2, RAB1A, UNG, GNAQ, MUC2, ENO1, ATXN3, HNF1B, DLD, BNIP3, DRD2, NME1-NME2, PLA2G2A, ATP2A1, ZKSCAN7, TNC, DROSHA, PIK3CA, OGG1, ERBB4, ACTA1, CNTLN, MSTN, SERPINB6,
CST3, TXNRD2, TERF1, EPHX1, MAVS, GATA2, ACKR1, COPS5, SNAP23, CD99, LIG3, TRIM21, SFTPB, DAO, CRHR1, IDUA, GTF2B, AGT, CLOCK, CYP1B1, CCNT1, MYBPC3, MRC1, COMT, SELENOS,
BBOX1, SAG, CEBPB, PKN1, CACNA1S, SLC4A1, ABL1, FLT3, ATP5PO, PDGFRA, HMGB2, KDM1A, CDC25A, CMA1, SCP2, NDUFA1, GNA11, NDUFB11, EPS15, CASP6, RBP1, ESRRA, NOX4, SLC17A6, TYK2,
EIF4B, CTLA4, LIG1, SP100, ARRB2, THRB, HMGA1, GAD1, TAPBP, S100A4, LATS1, SMN2, PIK3C3, LRRK2, NEDD4, ATP7A, GRIN2A, AKT2, MCF2, HDAC4, PKD2, PAPSS1, ACOX1, FOXO3, ERCC1,
PRKD1, NR5A2, SCG2, CKM, GNE, TGM1, PCLAF, PTGER4, SLC25A16, MYO6, FMR1, THBD, VDAC1, CXCR4, HMGA2, AMELY, CCND2, TACR1, GJB2, RFC2, DKK1, XPC, TCF3, MYL2, RNASE3,
LMAN1, XRCC1, PPA1, TGFB2, TPH1, CABIN1, CAMK2B, PNPLA2, SLC17A7, SMO, MMP7, WNT1, PGF, NOD1, HTRA2, GNA15, EDNRA, RHOB, SPTA1, APOA1, GYPC, MYH11, PYY, TICAM2, DYRK1A,
CXCL1, PGRMC1, SERPINA1, GH1, MMP3, FABP4, CR1, LRP2, BUB1, VAPA, SGK1, PPT1, SUV39H1, LORICRIN, PTGDS, AQP2, MCM8, AMELX, PER2, CSK, PROS1, TGOLN2, RUNX1, TYMP, LMNB1,
MYCN, MIF, HSPA1A, AQP4, UBE3A, PABPN1, ADM, DVL1, COX4I1, SNRPA, QDPR, CD69, CA6, HAMP, ESPL1, GALC, SMARCB1, CEBPD, FBXW7, JAK3, XPA, CSH2, PDLIM7, ID1, KRT1,
PDGFRB, GPER1, AMPH, E2F4, NPC2, TGFBR1, SNORA29, CCL5, SUMO2, RGN, TRAC, PTER, HDC, PSMB10, PTS, EIF2AK4, MYH7, IKBKG, PRDX6, HEXB, CHGB, TPM3, DDB1, TFE3, CA13,
FSCN2, PPP1CA, GYPE, RPS19, SLC1A2, PMEL, PPP2CA, HSD17B1P1, NCOA2, OXTR, DYNC1H1, FEN1, PF4, RPS16, CUL3, LPO, HSPA9, AP2M1, FECH, PDPN, UBB, NEUROD1, ATG12, PTTG1, TGM2,
ANPEP, AXIN2, PRDX1, MALT1, CBX5, MT-ATP8, GRM1, ABCC3, RAN, VAMP2, PRM1, HDAC5, MEF2C, MMP14, AGA, ITGB2, MMP10, SPX, CA12, CENPC, DNAH5, TKT, SP6, LBR, CLIP1,
IQGAP1, ME3, NHERF1, CSH1, CENPE, CYLD, SUMO3, RASA1, MEN1, CSNK2B, SPARC, PSIP1, ACTN4, BRD4, MAF, SULT1E1, ALLC, IMMT, SLC6A4, GFER, P2RX7, AMACR, LPA, PCNT, MAP3K5,
SLC25A17, CYP2D6, ACO1, AGTR1, LDHB, MYOCD, IRAK1, CLU, FSCN3, UBE2N, CDA, DYNLL1, PLK4, CRABP2, SHMT2, VPS4A, RFC1, HLA-DRB1, CA7, RAB8A, MAG, MYBPC1, CDT1, FOXA2, CHKA,
WNT5A, NME4, ZNF135, PPBP, RNH1, CD24, RPS6KA1, AP1M2, UGT1A6, IAPP, CTSH, STING1, AIM2, ROCK1, LALBA, MARK2, TRPC1, CYGB, CRK, MGAT5, PRMT1, CYP2D7, SRP54, ARHGAP1, PAFAH1B1,
KCNJ11, HGS, CD9, CLDN7, ANXA7, SULT1A4, USF1, CD163, SLC18A3, MEA1, SARS1, INCENP, CA14, UQCRFS1, SIRT6, DBI, PAX8, ATP2C1, NME3, CDKN1C, SRI, AMD1, MC4R, TLR5, IARS1,
NGDN, IDE, CAMP, ME1, GPR162, MDC1, INA, PSAP, PAX5, TXNRD1, ITGB1, ANG, DDC, MVP, RPL11, NR4A1, KRT86, SEC61A1, SCGB1A1, PPP4C, COIL, TRDN, AGO1, RAD21, ENGASE,
NR1H3, FANCA, MPL, FOXA1, ATP6V0A1, TFAP2A, EPHX2, CLDN1, RPS27A, RRM1, OLIG2, CYBA, CDC7, TSKU, KHDRBS1, KIT, RARB, MME, TRAF1, RAF1, LARS1, MC1R, CPE, ARHGEF1, GRN,
NRF1, ALDH1A1, STMN1, DNAH14, DNAH12, ID2, IGFBP3, HLA-DMA, ABCC8, PLA2G6, GJB1, S100A8, GGT2P, SLC2A2, PARG, POU5F1, NR2F2, ACP2, ZYX, APBB1, CADM1, OPA1, RFC5, CA8, CLN3,
ITGB4, RFC4, SLC17A5, ERCC2, FOXO4, CDC14A, DCT, KRT10, CDK7, HSD11B2, NAT1, PEBP1, MAP2K1, BPI, TRADD, NDUFA5, ARNT, IDS, ASXL1, CLPP, RNASEL, ZBTB16, ALAS1, CASP4, TIMP2,
DNM1, RFC3, RPS3, TBK1, MMP13, PAX7, BCL3, NR4A2, RELN, RPL5, PIN1, SDHB, PRKAR1A, DDX47, OAT, LDB3, RNF31, LCN2, CA5B, NEDD4L, CD276, THBS1, PAX3, CD46, MLXIPL,
GMNN, SFTPC, DCK, RPS6KA5, RO60, UBA52, CISH, CIB1, SETD1A, TOMM20, SORD, WEE1, HBEGF, ITGAL, IFNA2, PPP1R15A, UTRN, CXCL9, ISL1, FABP3, RAD18, GNPAT, TK1, TRIM37, PPP1R14A,
STXBP1, PLIN3, LDHC, SIRT5, TYRP1, PDE4A, GABBR1, MTR, ATRX, LRP5, KDELR1, FOLH1, PNP, CPB1, CXCR2, GZMA, ESAM, CD83, MFN1, FBXO17, HLA-G, IL1RN, TNFRSF10B, KMT2A, EXO1,
LAMA3, TRPC3, MGAT4C, NUMB, SMC3, UBTF, AURKA, NLRC4, UBC, NEFL, SPG7, CAV3, SERPINE2, B3GAT2, PSEN2, RBP2, FGF7, CCR2, ETV4, SIRT4, RBX1, CFL1, TRPC6, U2AF2, DMPK,
GJB6, PRDX2, UBE2D2, AK1, CENPV, CCL13, TWIST1, SELL, HCK, HVCN1, FST, JAG2, JAG1, ISG15, PKD1P6, CDIPT, CSN3, GP2, COA8, NOG, LIMK1, IL17A, MYO7A, FLNC, TXNIP,
GSTT1, SMN1, TLR8, ZP3, TPO, RASSF1, S100A6, CRYAA, CYP2C9, ANXA4, PNPT1, TAF8, CA5A, ERCC4, CSF1, GLDC, NFYA, ITGB8, CENPS, GLI2, IFNG, THRSP, CSF3R, CD81, ADK,
PPP1CC, HMGB3, ACAA1, NXF1, RGS4, MBNL1, EIF5, VAMP3, LRP6, EP300, MCOLN1, FGFR3, BAG2, NPPB, GSTT4, CCNA2, ITGB7, HYOU1, XRCC3, EDNRB, KISS1, NRG1, VEGFC, MAP2K4, BST2,
PPP3CA, NGB, DLG1, CSTB, YAP1, F2RL1, ITGB6, NFKB1, AREG, ISG20, ACSS2, SLC1A3, FCGR1A, CYCS, ESRRG, PHB2, TOPBP1, CEACAM1, PREP, MOG, PPP3CB, MGP, NOX1, STAU1, COASY,
CRYGS, ATF2, RPS14, RPL32, P2RY2, SLC5A5, SIRT7, KRT81, CYTH1, SUMO1, HNMT, SERPINH1, CCR7, SIAH1, RING1, GC, L1CAM, HAO2, TST, IL5, RIPK4, PIP, FSHR, RAB5A, FDXR,
SYVN1

Gene list: intracellular part
Any constituent part of the living contents of a cell; the matter contained within (but not including) the plasma membrane, usually taken to exclude large vacuoles and masses of secretory or ingested material. In eukaryotes it includes the nucleus and cytoplasm. (Gene Ontology, GO_0044424)
